Organism: Rattus norvegicus
Source: Alliance of Genome Resources disease annotations
Evidence codes: IEA electronic annotation

Associated genes (1):
- Ldlrap1 (low density lipoprotein receptor adaptor protein 1): implicated via orthology, IEA based on LDLRAP1 (Hsa), Ldlrap1 (Mmu)

Disease: autosomal recessive hypercholesterolemia
A familial hypercholesterolemia that is characterized by very high levels of low-density lipoprotein (LDL) cholesterol (usually above 400 mg/dl) and increased risk of premature atherosclerotic cardiovascular disease, and has material basis in autosomal recessive homozygous mutation in the low density lipoprotein receptor adaptor protein 1 gene (LDLRAP1) on chromosome 1p36.
Identifier: DOID:0090105
Synonyms: ARH; ARH1; ARH2; autosomal recessive hypercholesterolemia 1; autosomal recessive hypercholesterolemia 2; familial autosomal recessive hypercholesterolemia
Parent terms: is a familial hypercholesterolemia
